Camelops hesternus: curated Gene Ontology annotations
Source: UniProt-GOA
Evidence codes: ISS sequence or structural similarity

cytoplasm (cellular component, GO:0005737)
- BGLAP (Osteocalcin): located in, ISS

extracellular region (cellular component, GO:0005576)
- BGLAP: located in, ISS

hormone activity (molecular function, GO:0005179)
- BGLAP: enables, ISS

structural constituent of bone (molecular function, GO:0008147)
- BGLAP: enables, ISS

brain development (biological process, GO:0007420)
- BGLAP: involved in, ISS

cellular response to insulin stimulus (biological process, GO:0032869)
- BGLAP: involved in, ISS

cognition (biological process, GO:0050890)
- BGLAP: involved in, ISS

glucose homeostasis (biological process, GO:0042593)
- BGLAP: involved in, ISS

learning or memory (biological process, GO:0007611)
- BGLAP: involved in, ISS

negative regulation of bone development (biological process, GO:1903011)
- BGLAP: involved in, ISS

positive regulation of neurotransmitter secretion (biological process, GO:0001956)
- BGLAP: involved in, ISS

regulation of testosterone biosynthetic process (biological process, GO:2000224)
- BGLAP: involved in, ISS

type B pancreatic cell proliferation (biological process, GO:0044342)
- BGLAP: involved in, ISS
